Gastric lymphoma
Homo sapiens, Enrichr library Rare Diseases AutoRIF ARCHS4 Predictions

Set type: genes associated with a disease
Resource: https://amp.pharm.mssm.edu/geneshot/

Genes (200):
ADAM8, ADCY7, ADGRE5, ADORA2A, AKNA, ALOX5, AMPD3, ANXA11, AOAH, AP5B1, APBB1IP, APOBR, ARAP1, ARHGAP27, ARHGAP30, ARHGAP4, ARHGAP45, ARHGEF1, ARHGEF18, ARHGEF2, ARRB2, ATP2A3, BCL3, CAPZB, CARMIL2,
CCDC88B, CCR1, CCR5, CD37, CD4, CD48, CD53, CDC42SE1, CHST11, CORO1A, CORO7, COTL1, CRTC2, CSF2RB, CSK, CTDSP1, CTSS, CTSZ, CYBA, CYTH1, CYTH4, DENND1C, DENND4B, DHX58, DNM2,
DOCK2, DOCK8, DOK3, EFHD2, EHBP1L1, EHD1, ELF4, ELL, EMILIN2, EML3, FAM53B, FBRS, FERMT3, FGR, FMNL1, GAK, GBP2, GMIP, GNAI2, GPSM3, GRAMD1A, GRK2, GRK6, GRN, HCK,
HCLS1, HELZ2, HLA-A, HLA-B, HLA-DRB1, HLA-E, IKZF1, IL10RA, IL17RA, IL4R, IRF1, IRF5, IRF7, ISY1-RAB43, ITGAX, KLF13, LAPTM5, LCP1, LCP2, LGALS9, LILRB1, LILRB2, LILRB3, LITAF, LSP1,
LYN, MAN2B1, MAPKAPK2, MGAT1, MOB3A, MX2, MYO1F, MYO1G, MYO9B, NADK, NBEAL2, NCF1, NCF1B, NCF1C, NCF2, NCKAP1L, NFKB1, NFKB2, NFKBIE, NINJ1, NLRC5, NOD2, OGFR, OSCAR, PARP10,
PIK3AP1, PIK3CD, PIK3R5, PILRA, PIM3, PLCB2, PLEKHO1, PLEKHO2, PPM1M, PPP1R18, PPP6R1, PRKCD, PTK2B, PTPN6, RAB35, RAPGEF1, RASAL3, RASSF5, RELB, RELT, RFTN1, RHOG, RIN3, RNF19B, RPS6KA1,
RUNX3, SASH3, SBNO2, SECTM1, SEPTIN9, SH3BP1, SHKBP1, SIGLEC9, SIPA1, SLC15A3, SMAP2, SPI1, SQOR, STAT5A, STAT6, STK40, STX11, STXBP2, SUN2, SYK, TAP1, TCIRG1, TFEB, TGFB1, THEMIS2,
TICAM1, TLN1, TLR2, TLR8, TMC6, TMEM127, TNFAIP2, TNFRSF14, TNFRSF1B, TNIP1, TRAF1, TRAPPC14, TRIM25, TYK2, TYMP, UBALD2, UNC13D, UNC93B1, VASP, VAV1, VSIR, WAS, WIPF1, ZC3H12A, ZDHHC18
